Organism: Gallus gallus
Source: Gene Ontology annotations
Aspect: biological process
Evidence codes: IEA electronic annotation

Genes annotated directly (1):
- TPCN2 (two pore segment channel 2): involved in, IEA

GO term: negative regulation of developmental pigmentation
Any process that decreases the frequency, rate or extent of the developmental process that results in the deposition of coloring matter in an organism.
Identifier: GO:0048086
Synonyms: down regulation of developmental pigmentation; down-regulation of developmental pigmentation; downregulation of developmental pigmentation
Parent terms: is a regulation of developmental pigmentation; is a negative regulation of biological process
Regulates: negatively regulates developmental pigmentation
